Organism: Homo sapiens
Source: miEAA, NPInter mature

microRNAs (3):
- hsa-miR-192-3p
- hsa-miR-215-5p
- hsa-miR-760

microRNA set: RP11-348A7.1
